Organism: Homo sapiens
Source: Harmonizome dataset HMDB Metabolites of Enzymes
Set type: metabolite
Association: protein-metabolite associations by manual literature curation
Measurement: association by literature curation

Genes (77):
ABCB4, APOA5, ARFGAP1, ATP10A, ATP10B, ATP10D, ATP11A, ATP11B, ATP11C, ATP8A1, ATP8A2, ATP8B1, ATP8B2, ATP8B3, ATP8B4, ATP9A, BDH1, CEPT1, CHKA, CHPT1, CLC, LCAT, LPCAT1, LPCAT2, LPCAT3,
LRAT, LYPLA1, LYPLA2, MOGAT2, PCTP, PCYT1A, PCYT1B, PEBP1, PEBP4, PEMT, PITPNA, PITPNB, PITPNM1, PITPNM2, PITPNM3, PLA2G10, PLA2G12A, PLA2G12B, PLA2G15, PLA2G1B, PLA2G2A, PLA2G2C, PLA2G2D, PLA2G2E, PLA2G2F,
PLA2G3, PLA2G4A, PLA2G4B, PLA2G4C, PLA2G4D, PLA2G4E, PLA2G4F, PLA2G5, PLA2G6, PLB1, PLCD3, PLD1, PLD2, PLD3, PLD4, PLD6, PLSCR1, PLSCR2, PLSCR3, PLSCR4, PLSCR5, PLTP, PNPLA6, PTDSS1, SCGB1A1,
SGMS1, SGMS2

Set: PC(14:1(9Z)/24:0)
Link: http://www.hmdb.ca/metabolites/HMDB07926
